# GSK6853

Organism: Homo sapiens
Source: Probes & Drugs

Targets (4):
- BRD1 (bromodomain containing 1): cellular pActivity 5.1
- BRD4 (bromodomain containing 4): cellular pActivity 4.7
- BRPF1 (bromodomain and PHD finger containing 1): inhibitor; biochemical pActivity 8.8; cellular pActivity 8.1
- BRPF3 (bromodomain and PHD finger containing 3): cellular pActivity 4.8
